# nucleotide transport

Organism: Saccharomyces cerevisiae S288C
Source: Gene Ontology annotations
Aspect: biological process
Evidence codes: IEA electronic annotation

The directed movement of a nucleotide, any compound consisting of a nucleoside that is esterified with (ortho)phosphate, into, out of or within a cell.

Genes annotated directly: involved in, IEA (4):
YIA6, YEA6, FLX1, RIM2

Further genes annotated to more specific terms (33):
- SRN2 (ESCRT-I subunit protein SRN2)
- SNF8 (ESCRT-II subunit protein SNF8)
- STP22 (ubiquitin-binding ESCRT-I subunit protein STP22)
- GGC1 (Ggc1p)
- VPS36 (ESCRT-II subunit protein VPS36)
- YOR365C (putative flavin adenine dinucleotide transporter)
- FLC2 (flavin adenine dinucleotide transporter FLC2)
- HSE1 (ESCRT-0 subunit protein HSE1)
- VPS20 (ESCRT-III subunit protein VPS20)
- MCD4 (mannose-ethanolamine phosphotransferase MCD4)
- ANT1 (Ant1p)
- MRX21 (Mrx21p)
- FLC1 (flavin adenine dinucleotide transporter)
- FLC3 (putative flavin adenine dinucleotide transporter)
- PXA1 (ATP-binding cassette long-chain fatty acid transporter PXA1)
- DOA4 (ubiquitin-specific protease DOA4)
- VPS25 (ESCRT-II subunit protein VPS25)
- SAL1 (Ca(2+)-binding ATP:ADP antiporter SAL1)
- BRO1 (Bro1p)
- MVB12 (ubiquitin-binding ESCRT-I subunit protein MVB12)
- VPS24 (ESCRT-III subunit protein VPS24)
- AAC1 (ADP/ATP carrier protein AAC1)
- LTV1 (ribosome biogenesis protein LTV1)
- AAC3 (ADP/ATP carrier protein AAC3)
- DID4 (ESCRT-III subunit protein DID4)
- SNF7 (ESCRT-III subunit protein SNF7)
- ODC2 (mitochondrial 2-oxodicarboxylate carrier)
- VPS28 (ESCRT-I subunit protein VPS28)
- BUL1 (ubiquitin-ubiquitin ligase BUL1)
- ODC1 (mitochondrial 2-oxodicarboxylate carrier)
- VPS27 (ESCRT-0 subunit protein VPS27)
- PXA2 (ATP-binding cassette long-chain fatty acid transporter PXA2)
- PET9 (ADP/ATP carrier protein PET9)

Identifier: GO:0006862
Parent terms: is a organophosphate ester transport; is a nucleobase-containing compound transport
Child terms with annotated genes: pyrimidine nucleotide transport (1); purine nucleotide transport (31); FAD transport (5); nucleotide transmembrane transport (15)
